Set: changes
Species: Homo sapiens
Database: Harmonizome dataset GeneRIF Biological Term Annotations
Set type: biological term
Association: gene-biological term associations from literature-supported statements describing functions of genes
Measurement: association by literature curation

Genes (2024):
FSHR, AFDN, TG, LCE2A, FBLN5, ENOX2, REN, VTCN1, CAP1, APOE, FUCA1, NPY, KCNQ3, TLR2, MLX, MIR132, APOBEC3H, DCK, RNASEL, RETREG1, ARG1, CTSL, FH, IL22, SIX1,
SCN5A, PKD2, EIF5A, PLSCR3, CXCL12, PTGDR, SRSF3, GRM1, DNM1L, DUSP2, RAF1, TLX3, TOPBP1, CALB2, BIN1, SMAD3, PDK2, GABRB3, IL10, TGFBR1, ANPEP, ARHGAP24, KIT, CHAF1B, CYP51A1,
POT1, SETD2, CSF1R, CD4, CASP3, NASP, SLC45A2, NOS3, POLB, IL4, SLC25A4, P2RX1, POLH, PRKAR1A, DRD2, KRT20, CRYBB1, PDGFB, MYLK, PGC, STAM2, TJP1, UBE2I, DAG1, CDCP1,
XDH, CHST3, ADH7, LPA, TMEM165, ARRB1, LAMC1, KMT2C, HNF1B, NTF4, TPH1, SLIT2, FGF8, TGFB1I1, KCNQ2, TRPC5, IFNA1, ASNS, PTPRC, MIR7-2, AMER1, KITLG, ADORA2A, HCRT, SGK1,
CDH1, PAF1, CCR2, ELOC, LCE1C, CAMK2G, CRTC1, HMOX1, CTSA, IL24, BGN, BRCA1, H3-4, CSTF2, MDM4, CCND1, GUCY1A2, XPC, SMAD1, ADORA1, CORIN, HMGA2, SELE, STAT6, ARL3,
MIR7-3, IL13, PLOD2, CYP19A1, TGDS, TP73, GLRA1, C3, NFATC2, CLDN2, CA4, SPAG9, MFN2, TOX, MLH1, LCE1F, APTX, SRD5A1, C4B, CRYGD, CAPN10, SIGLEC6, UNC45B, MIR143, CCNC,
ADAM12, DCPS, TXN, APOBEC3F, CPA2, SLC25A43, SFTPA2, AQP2, SHOX, PARP1, MIR34B, CYP2C19, SNAI1, TNF, NSD1, SH3GLB1, TPI1, EGFR, KCNJ3, GAPDH, RAP1A, MCHR2, NR1I2, CCR5, SEMA3E,
AKT1, TRAF3, GJB6, MYO7A, RNR2, NFKB1, FIS1, PTGS2, LPL, MAOB, MIR17, TPPP, SUFU, ORAI1, PCSK9, MIR449A, EP300, ATXN2, GALE, OSM, CLCN1, ABCC2, SERPINB1, MEF2A, PIK3C3,
SLC26A4, SMPD1, MIR500A, EPO, TTR, DDAH1, RECK, IL11, MAP3K5, SNCB, CD3D, LDLRAP1, CD40LG, CACNA1C, ABCG2, KDR, IFNAR1, EEA1, MTDH, TNS3, BTK, LCE3A, JMJD6, TXNL1, THBS1,
ELOVL5, COMT, BUB1B, GLRX2, ACTA2, SHH, SMG8, CLDN3, UBE3A, FST, CCN6, ADAMTS13, SERPINE2, TPP2, CXCL10, FOS, SUV39H1, NBN, CRISP2, SFTPC, CCNA2, CD207, MAN1A1, MTNR1A, DAOA-AS1,
RAB6B, CRY2, EIF4EBP2, TRPM7, PRDM9, IL17RC, APC, FGF3, TNFSF14, KCNN3, E2F1, TLR9, ATXN3, ICAM1, CLCN5, SLC9A3, SOCS1, RCOR1, CD8A, AKAP10, PLOD1, MIR601, MIR433, DYSF, PLXND1,
VCP, SLITRK1, ADRB2, ANGPTL8, FLT3, PRKAA1, SKP2, ASXL1, MIR7-1, TRPV3, RASSF1, WWP1, IL1R1, PTK2, PROS1, MPO, FGF4, CDKN2A, CYP2C9, NGB, ANK3, CCKBR, HVCN1, HSPA8, GLI2,
H4C16, POU5F1, RRM2, SMAD9, CCL26, GHRL, TPP1, KIR2DL4, ABCG8, ME1, SLC39A3, SEMA3B, CDC42, AKR1A1, HSD11B1, NR3C1, ITGA2B, S100A8, VDAC1, HMGA1, BDNF, STMN1, SFRP4, GLO1, SPP1,
TRA2B, PYY, SMAD5, CYP1A1, GREM1, TRPM2, CASP8, HFE, CHRNA4, CA2, CKS1B, GHSR, AGTR1, CTNNA1, CTSD, TNFRSF12A, AHSG, SCN2A, HERC2, RSF1, L1CAM, CD55, FOXP2, KEAP1, RAMP3,
VHL, SNCA, GCH1, INSM1, ICAM4, LRP1, LAPTM4B, ADRA1D, SLC8B1, DGUOK, GRN, TAC1, HGF, EZH2, CSF3R, SCD, CCL5, UNC13A, EHMT1, ARRB2, ITPKA, KCNE1, PITX2, UPK1A, CHM,
PCM1, MBNL1, YWHAG, HLA-B, KLK1, SAA1, NOTCH1, TNFSF12, ELAVL4, CDKN1A, SLC4A1, NR3C2, PLA2G7, PRLR, MT-CYB, TRPV4, ITGA5, MSN, F13A1, LTC4S, NPPC, OLIG2, ERG, SUOX, SERPINE1,
NCAM1, PLA2G4A, ATF3, LIG1, NUCLEOLIN, HDAC4, CHRNA7, PHACTR3, SRD5A2, HLA-DQB1, FASN, OPRK1, RPGRIP1, TFR2, YWHAB, MIR210, BCS1L, CTBP1, NOX4, DAAM1, THBS2, ALX4, ADIPOR1, BATF3, ADM,
COPA, RELA, A2M, PRPH, GOLGA2, PCNA, CDHR1, KIF18A, CTCFL, NEUROG1, RPLP2, ATOX1, POLR2A, MIF, ANXA2, MMP7, ARHGEF11, GC, TRG, LPP, GRAMD4, NOTCH3, F11, FOLH1, LMNA,
SMARCA4, SLC1A5, MIR199A1, IFNL3, FGF21, PPARA, NDRG2, CETN2, ST14, LAMA3, SEMA3C, MCPH1, SLC9A6, FABP1, CYBB, TRPV1, CP, CREM, THBS4, CAMK2A, VWF, KCNQ1, JUN, AQP4, GNL3,
GSTM1, DAPK1, RARB, ZEB1, TH, CLASP2, EPHA4, NCOR2, DSP, CRHR1, MRTFA, SLC6A4, TRD, CYBA, FOXO3, POLR3A, CYCS, IGFBP4, GYPA, GJB2, MT-ND2, EDA, STK25, PPT1, PDE5A,
KISS1, MIRLET7A1, PTPN1, PEPD, NPPA, MTR, FBXW5, NME1, UCHL1, FASLG, VCAN, CTCF, RBPJ, COL15A1, CHMP2B, TCF7L2, ACO1, LIPC, OXT, TARBP2, MYP13, SHBG, LGALS3BP, SDC1, CHST1,
KCNMA1, MED13L, S100A9, TAS1R1, ENO2, RFK, RGS9, SLU7, CNTF, SMG1, IL1RAP, DMD, FECH, C9orf72, LMX1B, RHBDF2, PRL, CRTC2, CIDEC, MT-ND4, UGT1A1, DMBT1, CYP2S1, PROM1, CR1,
ERCC3, KCNJ1, TSC2, HTR1B, MMP8, CDX2, XIAP, SEMG2, CHST6, APOA2, MIR379, RAB4A, HTR7, DHFR, CLCNKA, GYPB, TOP1, BTRC, HSPA5, FXYD3, SLURP1, CYP3A4, GLB1, LBP, SIRT1,
PPP3CA, RPS6KA2, FOXM1, AFP, PNPLA3, CDKL5, CTRL, VTRNA2-1, CAPN1, APOA1, TRB, OGG1, GABRG2, MMP12, YWHAZ, F2RL3, COL11A1, EWSR1, STAR, SORD, KIF11, GJA5, LIMS1, MMP2, MX1,
UCP2, LGALS1, WFS1, RAB11A, ITGA2, THPO, CD44, SLC28A3, SGPL1, LDB1, PTHLH, SCGB1A1, MLF1, SOST, NRG1, LAMB3, HBB, PPARG, GPX1, TIMP2, CNN1, GSN, CPB2, NEWENTRY, COL1A2,
MIR124-1, FBLN1, PDYN, MAPK1, MAP1LC3A, GJA1, FOXO1, DNAJB6, GLTP, SNRPN, RXFP1, COL1A1, S100A2, CYP39A1, EPCAM, TYMS, CYP27B1, CHIA, AICDA, MIR1231, PRKCI, VCL, CD68, PLEC, PTGER1,
PLTP, ABL1, SLC40A1, ZYX, CRYBA1, LCK, KCNN4, NECTIN1, MC4R, HSP90AA1, RET, RASSF2, MUC16, GRP, PIWIL1, PGF, ITGAX, NSUN4, PER2, CAPN2, BRAF, MET, MAOA, NEDD4L, MUC4,
SSRP1, SERPINB5, LCE3B, IDO1, MIR495, CCL18, PRKAB1, DLG1, DNMT3B, IL17C, RAPGEF3, AFF1, UGT1A7, PAK4, CMA1, SELL, CD74, ITGAV, CFP, SLC22A5, TGFB1, TACR1, SERPINF1, CALCA, STK4,
ARRDC1, PENK, NR2E1, MYC, HLA-G, MAPT, INS, FADS1, LETM1, DMP1, CTTN, SLC19A2, EYS, CAT, CALML5, WNT5A, SST, AP2S1, ARHGEF2, AR, KL, HSD17B10, GABARAP, TNFSF4, YWHAE,
CHEK2P2, PRNP, GUCY2C, SOX8, NPC1, ID2, CHAD, COL4A1, HIF1A, GNAQ, HBEGF, PTGS1, SPG7, DTNBP1, LCE2B, KDM1A, BMAL1, ERO1B, ELOB, SENP1, ECSCR, DRD4, RB1, DES, DSC3,
PMCH, MAPK3, MIR181A2, BCL2L1, HMCES, IL1R2, GLI1, YY1, LTB4R, MBD5, AMBP, LCE2D, ABCC6, HOXA4, ZBP1, TFPI, RPS6KA3, ADIPOR2, LCE2C, NGF, BNIPL, NODAL, PARK7, OPRD1, ARHGAP26,
CD36, RGS3, SOX17, HMGCR, CDH5, PICALM, BTN3A1, FLT1, GRK2, KCNA3, PKD1, FGF1, WDR76, NPPB, PRAM1, TGM2, SNRNP70, TRPC4, KAT5, NPC1L1, CHI3L1, GAS6, EIF5B, IGFBP3, LCE1A,
MC2R, CBX3, SLC9A1, GTF2H4, ARNT, MAPK8, LAMB2, PTK7, ITGB3, LGI1, NANOG, MUC1, TNFRSF1A, DLL4, PTGDS, CAMP, TRA, LCN1, RETN, HNF1A, DFFB, ATP1A2, DICER1, IFNA2, IDH2,
PPP1R1B, CRYAA, F8, SLC3A1, TGFBI, ESR2, DNAJC15, PLAU, DMRT1, C4BPA, CEBPA, MGMT, H2AX, LMO4, FAS, RBP4, VCAM1, TAS1R3, VEGFA, STAT1, PDCD1, ZNF804A, AKT2, TSLP, SLC2A4,
CKM, CRYGS, CDK4, HAS3, GIP, TRPM5, SLC8A1, IL33R, PTGER2, RHOG, IL23R, SSTR4, ZSCAN10, HRAS, SOS1, PGM1, ITGB6, GDF15, FCGR3B, ANGPT2, ITGA1, APOH, CRYGC, DBI, ELAC2,
PTMA, TIAM2, CYP2B6, COL3A1, SRPK1, SLC16A1, PCSK1, SELENBP1, FBLIM1, HNRNPA1, SLC22A1, NEDD4, EZR, IRS1, FUT1, DRAP1, CCR9, RPLP1, ELOVL4, ACTG1, TUBA1A, CBL, BGLAP, LRP5, SETD7,
GRIN2B, SIAH2, BCL2L11, LOXL2, PCNT, ITGA3, DISC1, ACE2, FURIN, F2R, CEBPB, MIR920, RHCE, STXBP2, ITGAM, TPM1, TFRC, ZAP70, NRGN, ATP5F1A, EYA4, EPAS1, B2M, KRT18, TCOF1,
NR1H3, AKR1B1, TSC22D3, ERBB2, SLC16A2, ESR1, ALDH3A1, CLIC1, GCG, ARHGAP35, HDAC3, CBR3, CCR4, CSK, IL12B, HCN4, CGA, ARHGDIA, GHRHR, CXCR4, VASP, MCL1, GSK3B, NEFL, ZNF274,
LCE1E, F2RL1, PNLIP, TARDBP, PLAUR, SNCAIP, KDM3A, ADRA1B, SLC1A1, BSG, JAK2, CSRP3, PLA2G10, C1QTNF5, ADRB1, UHRF1, DHX32, SYNGAP1, CPSF6, SEMA3F, F2, GBF1, MAZ, EPS8, MYOC,
GNPTAB, LCAT, AMPH, PPP4C, MIR381, ANO1, TWIST1, PTX3, SLC2A3, OXTR, CHIT1, HLA-A, DPT, MIR146A, ENAM, CALCRL, CFTR, CTNNB1, HSPB1, FADS2, PAX6, LTBP1, CUL3, ABCB1, CCL2,
OGT, GABBR1, SOX10, ASAP1, GNAS, SLC4A11, TLR4, CEACAM1, PPIA, AOC3, NPY1R, HEXA, NAMPT, PMS2, ROCK2, MOG, ING1, FHIT, PLCB1, IL5, MIR375, ACHE, NMB, TOMM40, MYO5B,
NGFR, OXA1L, CXCL8, HEXB, NOX1, IGF1, H19, MYH9, DAO, WNK4, TCF7, IL1A, DRD1, PLA2G2A, HSPB6, THRA, TF, EPM2A, GFRA1, GATA6, SF1, SP1, HOXB13, TUBB3, CASP2,
SLC14A1, SPG11, MMEL1, USP7, SCN1A, UTS2, FTO, ITGA4, NUP85, MECP2, AGRP, SENP3, MAF1, SLC5A1, BARD1, KLK2, FASTK, NOD2, FABP2, CBFB, CYP17A1, XPO1, ITGB2, PON2, ABCA1,
FCGR2B, TBP, COMMD1, COL7A1, ADGRE1, TERF2, GRIA2, UCP3, CDKN1C, KLHL41, LGMN, ELANE, PIN1, PRSS8, FGF20, LAMB1, PRKCQ, POMC, SMAD4, CDKN2C, ARF1, CSF3, MKI67, E2F4, AHR,
GPM6B, HSPB2, L1RE1, SLC1A4, CRYGA, WNK3, VAMP7, S100A7, GNAI2, LST1, RYR2, TP63, LOXL1, MIR10B, CBX1, LGALS3, EFNA5, LCE3D, CDK1, ITPA, IKZF1, MIR106B, ASS1, AGO1, TNFRSF18,
CLC, ATP13A2, RUNX1, POLR3K, PREX1, PPARGC1B, BMP6, TUBG1, WTIP, CLOCK, CISD1, ALPL, ATM, CLCNKB, MPC2, CDK2, SLC17A5, HTR2A, ATP1B1, TOP2A, DNM2, AVP, RAB1B, TNFSF10, SCARB1,
SLC46A1, COPS5, COL6A1, PPP1R12A, FOXL2, IL1RN, KRT16, IAPP, CX3CR1, HDAC2, CD24, WWTR1, IL1B, PRTN3, CHRNB3, CDKN1B, WT1, BICC1, GZMB, C4A, SLC4A3, TSPYL2, TIMP1, CD46, SCN9A,
FKBP1B, NFKBIA, DCTN1, TLR3, LDLR, ADGRE3, PBK, ULK1, FGFR2, DSG3, FMNL3, ACTB, MAP2K6, SPARC, RYR3, STC2, SMAD2, CYP1A2, CCN2, GPR4, FYB1, CDKN2B, SSH2, KRT14, PTGES,
CALM1, WAS, ZFP36L1, ID4, H2AB2, INSL3, FGA, LIMK1, OAT, FMNL2, GHR, PRKCA, CANX, DLK1, ATP6V0A4, ARSA, STUB1, BRIP1, DEGS1, NCK1, RDH5, TRAF2, FBXO32, PAX9, RAD21,
PDGFRA, ATF4, FHL1, CD33, KCNJ13, VIP, LEPR, CCL11, CAV1, RBL2, GJB1, SDC2, TNNT3, IER3, RAD51, POLR1B, MSI1, GDNF, CNTNAP2, NDUFB2, FOXP3, CCR6, BAD, TRIM33, PTBP2,
KCNJ2, RLBP1, DNMT1, EDNRA, GP1BA, UBE2D1, TGFBR2, IRF2BP2, SLC52A3, CITED4, COL8A2, FCER2, LAMA5, BEST1, TNC, ANGPT1, ADIPOQ, MYOM1, G6PD, MIR15A, MMP9, PLK1, MME, MLANA, TSPO,
RHOBTB2, CNR1, MUC5AC, ANK1, OGDH, PRKN, ARHGEF6, MIR181C, PHF6, LYZ, S100B, SLCO2B1, ATP1A1, P3H2, CST3, TYK2, TERC, SPN, LCE5A, LCE3C, FCGRT, THBD, SFTPA1, CD244, ADRB3,
MORF4L1, TRIM63, DLD, PLP1, FHOD1, MMP1, EPHA2, VSX1, PRKCZ, CD19, MIR107, HTR2C, HCFC1, CR2, CRK, ASPM, BAX, POLL, CALR, ADAM28, PRDX1, NPTXR, OLA1, CETP, CCL24,
NFE2L2, DAOA, ACTR2, INSRR, BBC3, RS1, AGER, SRSF5, H1-5, MTA3, LIPH, IL2, TIA1, MLXIPL, PRAME, RNU1-4, HPSE, KCNA2, GABRB2, STK3, SDC4, FMR1, ITGB4, AURKB, TERT,
SLC26A3, KDM5A, HAS1, APEX1, SCNN1A, ARR3, ESRRA, IL7, HDAC1, CREB1, CRYAB, CSPG4, XBP1, VIM, MTTP, FBXL5, ORM2, TAP1, CRHR2, CKAP4, PGR, ITGB1, FERMT1, CD1E, VSNL1,
RREB1, SPINT1, CTBP2, LAMC2, OGA, ADRA1A, CDC73, NCOR1, GCK, POLR3D, MPL, MIR16-1, MYH7, CFL1, FCGR2A, ITPR1, DEFA3, SOCS3, GRIN2A, TNNT2, RAB11FIP1, KRT12, IGFBP7, DDX39B, KIF5B,
CD3E, CXCR3, HEY1, NMRAL1, DBH, MT-ND5, ELOVL6, LIF, MPC1, SMARCB1, RAG2, CRH, CYP11B2, GSTT1, DRG2, FKBP4, LOX, HTR1A, STK11, ABO, CLSPN, CDC25B, CHRNA3, SLC7A9, AMT,
MTHFR, NQO2, KISS1R, LYN, COL9A2, KHDC3L, IL18, MYH2, CRP, SRY, RAPGEF4, DIXDC1, BCR, MYL2, LCE3E, PLCG1, IGF2, CCK, TRPC1, IRF8, YWHAQ, PTH1R, FREM1, IFNA21, MUTYH,
PRKCD, FXYD1, MUSTN1, BST2, UGT1A6, GRM5, PTGIR, MAP2K3, PAM, EDNRB, CBS, CHEK2, RNF40, DDIT3, CFB, TNFSF11, ASF1A, ENG, NOS1, CYP7A1, CNR2, GPR174, OLR1, KDM5C, HDAC8,
ASF1B, IL6, GATA1, LCN2, SLC19A1, IL2RA, TPMT, APLN, APOB, SORL1, HBA1, LGALS7, ADAMTS10, IL2RB, BCAR1, ELN, PPARGC1A, POU1F1, KAZN, PNOC, SOX2, RECQL4, UBC, PDE1B, UBE2Q2,
KRT8, LCE4A, ANGPTL4, NEDD9, PTH, TGFA, KCNH2, KMT2A, HOXD13, IKZF2, CD63, SGMS1, MIR203A, IMMTP1, MMP14, NCF1, UBA1, SSB, PEX5, IL33, TEK, AGT, MSTN, MIR223, PI4K2A,
BIRC7, AHCY, DSC2, MMP10, SCNN1G, SELP, SLC2A10, GP1BB, GZMH, TGFB3, APOA5, PADI4, PSEN2, PTEN, HSF1, CHRM1, AMH, SRR, RHOB, CD3G, CHRM4, CTNND1, PDE8B, BAK1, FLG,
ARF6, SLC22A12, LCE1D, OPA1, GADD45G, TRIM5, B4GALNT2, FN1, MYO5A, OPRM1, ACSS2, DEFB1, DEFB4A, CRISP3, SOD1, ETFA, HIP1, LGALS9, MIR122, KRAS, KRT13, RBM15, KIF2C, VAPB, KRT17,
TCF4, CHRNA5, GZMK, CYP1B1, MYH11, LITAF, APOBEC3G, GATA4, MYO5C, SOD2, IQGAP1, CENPE, PER3, P2RX7, APAF1, RUNX2, GNA12, FERMT2, PMM2, ATP6AP2, ABRA, ALB, FABP6, GIT1, MSH2,
EDN1, F5, IKBKB, LAMA4, PAEP, EPHX1, HERPUD1, RXRA, INSR, SLC9A2, TNFRSF1B, BIRC5, YAP1, GJA4, APP, FXN, NR5A1, MYOG, HTR6, MMP13, NRAS, NFATC1, PPP3CB, DNMT3A, FLCN,
ABCG1, ADCYAP1, LTF, CFH, DSTN, ACP5, TRIM28, F3, CACNA1F, GNE, P2RY2, DRD5, EGF, PPP1CA, INPP5D, ADH1B, FTMT, CGB3, SIN3A, GNMT, MTOR, PTPN13, MT-ND1, ILK, MAP2K2,
HSPA4, IL6R, SOX9, ADAM9, GFAP, CTNND2, UBQLN1, GJC1, IL6ST, MAL, STAT3, GDF9, CACNA1A, ACE, TAP2, SNAI2, RELN, FNDC5, KLK3, BRCA2, SRC, NRXN1, NF1, RASSF5, MEFV,
ABCA3, FZD6, PON1, ANXA5, SNRNP200, SDF4, PDCD6IP, ELAVL1, OCLN, IFNG, CLCN2, GSTP1, NEK2, SARS2, SH3BP1, FTH1, CHEK1, FABP4, PTK2B, FGFR1, CD177, PTPN11, CRABP1, NUCB2, ATP2A2,
CARTPT, POLR1G, ITLN1, IDE, COL4A2, CD40, DOC2B, MAP2K7, IGFBP5, SSTR2, SSH1, AKR1C3, FGFR3, CDX1, UBTF, ST3GAL6, CANT1, GH1, STEAP1, NUDC, TAL1, MYH4, SP100, MIR190A, MYH3,
EIF4E, ROCK1, SUMO2, TOR1A, PEBP1, PPARD, EIF2AK4, IRAK4, TNNC1, GPAM, SEMG1, WNT3A, MEF2C, SATB1, UMOD, SNAP25, KDM4C, OSMR, HSPD1, ALDH2, NPM1, PTGER3, MIR128-1, MT-CO1, PECAM1,
AGPAT2, HDAC6, SLC5A4, SULT2A1, MIR145, NT5E, ABCA4, ALMS1, SLPI, ATG4B, ERCC1, MRGPRX2, GAD1, NQO1, FUT4, TRPV5, KCNV2, ATP2B4, MYH10, PSCA, SENP2, CLU, ENTPD1, SLC6A2, GLUD2,
CTLA4, RAB5A, MAP2K1, NTRK2, SLC22A8, FCGR3A, CXCL5, SOX4, CRABP2, CHRNB2, USP26, RLN1, MIR137, PSEN1, TP53, JUP, CCNH, DKC1, FUS, HAS2, USH1G, HRH1, MIR221, TNFSF13, GBP1,
PIGA, NTRK3, SLC5A6, MSH6, FXYD6, LEP, PRF1, GPR39, PLAT, MIR34C, IL7R, BAG1, ABCC1, PIK3CA, STS, CLCN3, CLEC11A, TLR6, CDH2, LRRK2, IGHE, MDM2, DSG1, EGR3, FGF23,
CCN5, CHRNB4, CD151, ATP7B, DYRK1A, CSF2, EGR1, HAMP, YES1, MRE11, CCNB1, POLR2H, EPHA3, KLRK1, H6PD, ATG13, SPRY2, ABCG5, ANKK1, H3-3A, OPTN, CLDN7, TLR7, HNF4A, SUV39H2,
MSX2, MMP3, AIRE, MLXIP, CAPN3, NOS2, FES, MTERF1, DEFA1, TP53BP1, NPR3, BCL2, TAFAZZIN, ERO1A, MTIF3, ATP2B1, SLC1A2, PTPN5, MIR10A, TXNIP, G3BP1, IDH1, NHERF1, F10, PDHA1,
SLC9A9, FTL, BMP2, CYP2D6, LEPQTL1, HTT, CLDN4, SULT1E1, IGFBP1, DIO2, PER1, KDM4A, AFG3L2, DMC1, APOC3, LMNB1, COMP, FGF2, LHCGR, TERF1, WNT9A, SLC6A3, MAPK14, TPCN1, HSPG2,
PSMD4, PRKAA2, PARD3, GP9, U2AF2, BCHE, SIM1, GSDMB, ORC1, HEXIM1, MYO6, PNPT1, TNFRSF11B, MGLL, PML, F2RL2, ARHGAP1, CYP46A1, KLF6, SLC2A1, DOCK1, MT-ATP8, KLK15, CDKN2B-AS1, CUL5,
SSH3, UGT1A4, GRM3, EHMT2, CASP5, SMARCA2, CD38, ARB2A, AANAT, SGK3, PLG, PPM1F, PBRM1, PTGER4, ERBB3, HJV, LIG3, PLEKHG2, ESRP1, S100A12, ALAD, ADA, SYMPK, RGS9BP, CNIH1,
HOXB1, DNM1, POLG, RAC1, RAD50, LCE1B, MIR128-2, PAPPA2, BPIFA1, STYXL1, BID, TNFRSF8, CLDN1, CD59, TTN, PDGFRB, VDR, CFAP410, COL2A1, ALOX5, SMN2, FAF1, SLC28A1, NAV3, STIM1,
FBN3, TFPI2, MTNR1B, RUNX3, NOX5, SUMO3, LY6K, TNNI3, ATP10A, NCOA2, HP, HSP90AB1, LIN28B, NF2, COP1, ESRP2, DPP4, CYP2E1, PRKG1, ATRX, BMPR1B, HMGB1, CHGA, MCAM, MIR21,
NTF3, PROC, MAP2, IL17A, PAPPA, PPP2R2A, CHRM2, ADD2, ITGA6, ITGAL, RYR1, GABRA6, F7, DBP, CTSS, ANG, FOXP1, DOC2A, IGF1R, SCLY, TRPM8, HHEX, CMPK1, CRBN
